Organism: Gallus gallus
Source: miEAA, miRBase Seed family mature

microRNAs (1):
- gga-miR-3594-3p

microRNA set: CUGCAUC
